# TFAP2B (transcription factor AP-2 beta)

Organism: Homo sapiens
Source: ChEA3 tissue library, liver
Content: genes co-expressed with the factor in samples of this tissue

Co-expressed genes (300):
RPL9P16, DDX43P1, FAF2P1, CYCSP35, RP11-54I5.1, RBMXL3, GLRA3, RP11-344N17.6, RP11-435I10.5, RP11-346J10.3, RP5-1106H14.1, NEK8, ATP5PBP7, ZNF66, ERHP1, AC104297.1, ZNF70, RP11-451O18.1, SUZ12P1, RP11-358L22.2, RP5-1121H13.1, PROCA1, RP11-185O21.1, SUMO2P6, RP11-584P21.4,
UBTFL9, RP11-820K3.2, MAPK6P4, RP5-994D16.11, DBX1, RP11-308D16.1, RP11-708H21.1, AC009506.2, MTCYBP15, HTATSF1P1, RSKR, KB-1247B1.1, AFG3L2P1, RP11-612J15.3, PCDHB1, RP3-425C14.7, LLNLF-187D8.1, HMGN1P14, KRTAP5-4, RP11-28P17.3, RP11-43P5.1, RP11-93O17.2, CTD-2033A16.2, TRIML2, RP5-862P8.3,
CELF5, KIAA1210, SYT14, CACNA1A, CYP2T3P, RP11-503N18.5, FGF7P1, VDAC1P6, EIF1AXP2, ERBB2, OR7E148P, ZNF268, ATP4A, TMEM63C, RP11-578F21.4, RPGRIP1, RP11-483E23.2, ZNF284, PPIL6, EYA1, CSF2RA, RP11-350G24.2, TRIM72, ANKRD30A, ADRB1,
FAM110D, ZMAT4, RPL3, RP11-560O20.1, AC080125.1, NXPH1, RP11-2G17.1, RP3-468K18.7, PCNX2, RPS2P45, GOLGA8F, MLLT6, ZSCAN23, RP11-451G4.2, KCNK16, CPA2, SERAC1, DCLRE1C, RPS6P7, DNASE1, CTD-2062F14.2, LRRC37A, HOXD12, PHF12, THEM7P,
ALG14, FBXL20, RP1-272E8.2, SSH2, RNASEH2B, CDK12, GDPGP1, TRAF4, MYO3B, DNAJB5P1, RP5-928E24.4, CDC42SE1, PIP4K2B, CD3G, SCRG1, AC003002.6, GCM1, CPEB1, MYOG, OR2A13P, RP11-146N23.1, RP3-468K18.5, RBBP8NL, GBP1P1, PIGX,
MAGED4, ZNF320, CDKL1, AC007325.3, AC023491.1, UBE2V1P2, RP11-552E4.3, RP11-112L18.1, FAM110B, FGF18, ZNF100, ZNF26, SUSD2, RAB6C, CNKSR2, ALDH3B2, MUC6, RPS3AP46, GRIK1, TRO, SMARCC2, MTHFD2P1, GS1-304P7.2, RP11-111M22.2, APOOP1,
GPR85, ZNF688, RP11-537I16.2, DCUN1D3, PARD6B, ANKRD13D, CTD-2554C21.1, BCDIN3D, MTCYBP28, EFR3B, PTCHD3P3, ANKRD30B, VN1R53P, MTND5P19, BLTP2, ZNF209P, ISL1, CNR2, CPLANE1, USF1, SLC60A2P1, MAB21L1, GPR179, CFAP53P1, FBXL17,
OR52W1, RAD52, PPM1N, SLC26A4, TOX4, CTD-2049O17.1, KXD1, GPATCH2, RASEF, TFAP2A, LMO3, GIT1, MED1, RPL23A, EEF1GP7, TPO, RP11-477G18.1, KCNA4, POTEI, KLHL1, GRIA4, RSRC1, RP11-154D6.2, TRIM41, OSR2,
PKNOX2, RPL7AP64, RP11-184J23.2, RPL9P30, PCGF2, ARHGAP44, RBM14-RBM4, OR52X1P, NUP155, AC083899.1, RPS20P22, GABBR2, TIMM50, KLHL30, ZNF527, ANKRD20A18P, ZNF333, SFI1, MARCKSL1P1, RPL6P21, ELAVL3, EMX2, IKBKB, RNASEH1, C19orf44,
PCDHB2, DPP6, BLTP3A, WNT3, RP4-713B5.2, SEPHS1P1, BTF3L4P1, H3C9P, HOXC8, RP11-529H22.1, PCDHA8, FGF8, RPL34P18, SENP2, CYP4Z2P, PCDHGB6, FAM76A, RP11-540D14.8, TIAL1, IRGM, AC004386.4, NUFIP2, KRT18P47, RP11-97N10.1, SLC25A48,
NPM1P46, HNRNPKP4, ZNF280B, PDZD2, CFAP157, LASP1, CHCHD4P5, RP11-346C16.1, AC006449.1, AC006449.2, NOP56, ZNF587P1, ZNF397, NOP58, IL5RA, KHDC1, CDX1, ZDHHC15, ZNF546, CEP83, RP11-113I24.1, RP11-64C12.7, AC069368.3, RP11-701H24.9, SPATA31F1,
BNIP5, MALRD1, ROR1, SHOX, NXPE1, ZNF652, BTG3P1, VDAC1P7, TNFRSF13C, CEP152, ALX1, LNP1, HNRNPA1P15, SCUBE1, C10orf67, TULP4, TMEM161BP1, ZBTB8B, HAUS5, LRRTM4, SERPINE3, GDAP2, GRM3, EVX2, CBLIF
